Organism: Drosophila melanogaster
Source: FlyEnrichr library GO Biological Process GeneRIF Predicted zscore
Set type: genes predicted for the term from their co-expression with genes already linked to it

Genes (119):
- mei-P26 (meiotic P26)
- inaE (inactivation no afterpotential E)
- alphaSnap (alpha Soluble NSF attachment protein)
- fru (fruitless)
- Rop (Ras opposite)
- 5-HT2B (5-hydroxytryptamine (serotonin) receptor 2B)
- Nep3 (Neprilysin 3)
- Galphao (G protein alpha subunit o)
- Lrp4 (LDL receptor related protein 4)
- Pcf11 (Pcf11 cleavage and polyadenylation factor subunit)
- tara (taranis)
- ths (thisbe)
- Nlg3 (Neuroligin 3)
- Fak (Focal adhesion kinase)
- Octalpha2R (alpha2-adrenergic-like octopamine receptor)
- RabX4 (RabX4)
- emc (extra macrochaetae)
- nSyb (neuronal Synaptobrevin)
- comt (comatose)
- Sema1a (Semaphorin 1a)
- shi (shibire)
- eIF4EHP (eukaryotic translation initiation factor 4E homologous protein)
- aPKC (atypical protein kinase C)
- robo1 (roundabout 1)
- beat-Ia (beaten path Ia)
- mGluR (metabotropic Glutamate Receptor)
- S6kII (Ribosomal protein S6 kinase II)
- Gprk2 (G protein-coupled receptor kinase 2)
- Pur-alpha (Purine-rich binding protein-alpha)
- Sik2 (Salt-inducible kinase 2)
- Rbfox1 (RNA-binding Fox protein 1)
- CRMP (Collapsin Response Mediator Protein)
- Nrx-1 (Neurexin 1)
- Eph (Eph receptor tyrosine kinase)
- EcR (Ecdysone receptor)
- pigs (pickled eggs)
- wnd (wallenda)
- fwe (flower)
- 2mit (2mit)
- Zyx (Zyxin)
- cpx (complexin)
- shep (alan shepard)
- 5-HT1A (5-hydroxytryptamine (serotonin) receptor 1A)
- Rh7 (Rhodopsin 7)
- Pka-C1 (Protein kinase, cAMP-dependent, catalytic subunit 1)
- jeb (jelly belly)
- side (sidestep)
- toy (twin of eyeless)
- Oamb (Octopamine receptor in mushroom bodies)
- nwk (nervous wreck)
- Lar (Leukocyte-antigen-related-like)
- Klp64D (Kinesin-like protein at 64D)
- 14-3-3zeta (14-3-3zeta)
- Dap160 (Dynamin associated protein 160)
- Lrrk (Leucine-rich repeat kinase)
- unc-5 (unc-5)
- dlg1 (discs large 1)
- Plc21C (Phospholipase C at 21C)
- miple1 (midkine and pleiotrophin 1)
- chn (charlatan)
- sNPF (short neuropeptide F precursor)
- Dop1R1 (Dopamine 1-like receptor 1)
- RhoGAPp190 (Rho GTPase activating protein p190)
- pum (pumilio)
- CaMKII (Calcium/calmodulin-dependent protein kinase II)
- hook (hook)
- trio (trio)
- cmpy (crimpy)
- Syt4 (Synaptotagmin 4)
- elav (embryonic lethal abnormal vision)
- Snap25 (Synaptosomal-associated protein 25kDa)
- Gfrl (Glial cell line-derived neurotrophic family receptor-like)
- mle (maleless)
- Dscam1 (Down syndrome cell adhesion molecule 1)
- Sema2b (Semaphorin 2b)
- Dscam2 (Down syndrome cell adhesion molecule 2)
- Rab3 (Rab3)
- Syn (Synapsin)
- Ggamma1 (G protein gamma subunit 1)
- AGO1 (Argonaute-1)
- fred (friend of echinoid)
- futsch (futsch)
- Dop1R2 (Dopamine 1-like receptor 2)
- Schip1 (Schwannomin interacting protein 1)
- Actbeta (Activin-beta)
- Eip75B (Ecdysone-induced protein 75B)
- Ten-m (Tenascin major)
- Pvf3 (PDGF- and VEGF-related factor 3)
- rut (rutabaga)
- Cadps (Calcium-dependent secretion activator)
- Lis-1 (Lissencephaly-1)
- ey (eyeless)
- wdb (widerborst)
- CASK (CASK)
- TBPH (TAR DNA-binding protein-43 homolog)
- Vha100-1 (Vacuolar H[+] ATPase 100kD subunit 1)
- Aplip1 (APPL-interacting protein 1)
- pan (pangolin)
- ctp (cut up)
- Ten-a (Tenascin accessory)
- brp (bruchpilot)
- bun (bunched)
- Alk (Anaplastic lymphoma kinase)
- Mkk4 (MAP kinase kinase 4)
- Appl (beta amyloid protein precursor-like)
- Synj (Synaptojanin)
- unc-13 (unc-13)
- Mkp3 (Mitogen-activated protein kinase phosphatase 3)
- Shal (Shaker cognate l)
- tow (target of wingless)
- unc-104 (uncoordinated-104)
- Syt1 (Synaptotagmin 1)
- DIP2 (DISCO Interacting Protein 2)
- bchs (blue cheese)
- Nlg2 (Neuroligin 2)
- Nf1 (Neurofibromin 1)
- Ace (Acetylcholine esterase)
- TkR86C (Tachykinin-like receptor at 86C)
- Rbp (RIM-binding protein)

Gene set: glycosaminoglycan catabolic process (GO:0006027)
